GO term: phospholipid transport
Species: Mus musculus
Database: Gene Ontology annotations
Description: The directed movement of phospholipids into, out of or within a cell, or between cells, by means of some agent such as a transporter or pore. Phospholipids are any lipids containing phosphoric acid as a mono- or diester.
Identifier: GO:0015914
Parent terms: is a lipid transport; is a organophosphate ester transport
Child terms with annotated genes: phospholipid transfer to membrane (8); aminophospholipid transport (8); phospholipid efflux (14); phospholipid translocation (59); lysophospholipid transport (3); intermembrane phospholipid transfer (8); ceramide 1-phosphate transport (5)
Aspect: biological process
Evidence codes: IBA biological aspect of ancestor; IDA direct assay; IEA electronic annotation; IMP mutant phenotype; ISO sequence orthology; ISS sequence or structural similarity

Genes annotated directly (15):
- Abca1 (ATP-binding cassette, sub-family A member 1): involved in, ISO; IEA
- Abcg8 (ATP binding cassette subfamily G member 8): acts upstream of or within, IMP PMID:15040800
- Apoa1 (apolipoprotein A-I): involved in, ISO
- Atp8b5 (ATPase, class I, type 8B, member 5): involved in, IMP PMID:19657017; IEA
- Ldlr (low density lipoprotein receptor): involved in, IMP PMID:18175806
- Osbpl5 (oxysterol binding protein-like 5): involved in, ISS; IBA; IEA; ISO
- Pctp (phosphatidylcholine transfer protein): involved in, ISS; ISO
- Pltp (phospholipid transfer protein): involved in, IBA; IEA; ISO
- Prelid1 (PRELI domain containing 1): involved in, IBA
- Prelid2 (PRELI domain containing 2): involved in, IBA
- Prelid3a (PRELI domain containing 3A): involved in, IBA; IEA; ISO
- Prelid3b (PRELI domain containing 3B): involved in, IBA
- Scarb1 (scavenger receptor class B, member 1): involved in, IMP PMID:18175806
- Scp2 (sterol carrier protein 2, liver): involved in, ISO; IEA
- Tnfaip8l3 (tumor necrosis factor, alpha-induced protein 8-like 3): involved in, IDA PMID:25242044; IBA

Genes annotated directly: involved in, ISS; IEA; ISO (4):
Abca3 Mttp Osbpl8 Triap1

Genes annotated directly: involved in, IEA (21):
Abca4, Atp10a, Atp10b, Atp11a, Atp11b, Atp11c, Atp8a1, Atp8a2, Atp8b1, Atp8b2, Atp8b3, Atp8b4, Atp9a, Atp9b, Bltp1, Esyt1, Pitpnm2, Pitpnm3, Tmem63b, Vps13a, Vps13c

Genes annotated directly: involved in, IEA; ISO (7):
Osbp, Osbpl2, Pitpna, Pitpnb, Pitpnc1, Pitpnm1, Vapa

Further genes annotated to more specific terms (67):
Tmem41b, Ano5, Vat1, Kcnn4, Osbpl6, Abcb1b, Cdc50c, Atg9a, Abcb1a, Stxbp1, P2rx7, Xkr9, Slc66a2, Vdac2, Osbpl11, Abca12, Ano7, Xkr4, Serinc5, Ano4, Apoc2, Serinc2, Nme4, Apoe, Scarb2,
Cdc50b, Cdc50a, Plscr1l1, Vmp1, Atg9b, Ano9, Osbpl10, Clptm1l, Plscr2, Abcb4, Trpc5, Vapb, Apoc3, Ano6, Plscr1, Ano3, Gltp, Apoa2, Mfsd2a, Apoc1, Osbpl9, Serinc3, Plscr5, Xkr8, Apoa4,
Plekha8, Gltpd2, Apoa5, Etnppl, Syt1, Abca7, Cptp, Stard7, Slc4a1, Abcg1, Xkr6, Plscr3, Plscr4, Spns1, Abcc1, Xkr7, Pla2g10
